progesterone metabolic process
Mus musculus, Gene Ontology annotations

The chemical reactions and pathways involving progesterone, a steroid hormone produced in the ovary which prepares and maintains the uterus for pregnancy. Also found in plants.

Identifier: GO:0042448
Synonyms: progesterone metabolism
Parent terms: is a C21-steroid hormone metabolic process; is a ketone metabolic process; is a olefinic compound metabolic process
Child terms with annotated genes: progesterone biosynthetic process (2); progesterone catabolic process (1)
Aspect: biological process
Evidence codes: IBA biological aspect of ancestor; IEA electronic annotation; IGI genetic interaction; IMP mutant phenotype; ISO sequence orthology; ISS sequence or structural similarity

Genes annotated directly (8):
- Afp (alpha fetoprotein): acts upstream of or within, IMP PMID:12297623
- Akr1c18 (aldo-keto reductase family 1, member C18): acts upstream of or within, ISO | involved in, IBA; ISO
- Cyp17a1 (cytochrome P450, family 17, subfamily a, polypeptide 1): involved in, ISS; IBA; IEA; ISO
- Cyp21a1 (cytochrome P450, family 21, subfamily a, polypeptide 1): involved in, ISO
- Cyp46a1 (cytochrome P450, family 46, subfamily a, polypeptide 1): involved in, ISS; IEA; ISO
- Dhrs9 (dehydrogenase/reductase 9): involved in, IEA; ISO
- Srd5a1 (steroid 5 alpha-reductase 1): involved in, ISO
- Stat5b (signal transducer and activator of transcription 5B): acts upstream of or within, IGI with Stat5a (occurs in blood) PMID:15471942

Genes annotated directly: involved in, IBA (4):
Akr1c21 Akr1c6 Akr1c13 Akr1c19

Further genes annotated to more specific terms (2):
Stard3, Scp2
